SULFUR HEXAFLUORIDE
Homo sapiens, DSigDB

Evidence: text mining of abstracts

Genes named with it (6):
- CYREN (cell cycle regulator of NHEJ): PMID 22214679, 22100374, 21667434, 24991432, 22332558, 21135485
- GCK (glucokinase): PMID 23657887, 21121433, 21756276, 21756276, 21496853
- KDR (kinase insert domain receptor): PMID 23360735, 24012612, 23197543, 23197543, 20808233
- PLAT (plasminogen activator, tissue type): PMID 20234987, 20473551, 21901943, 20531462, 21952010, 20186279
- RHO (rhodopsin): PMID 22872998, 23049236, 23873162, 23104901, 23099492, 22678868
- VEGFA (vascular endothelial growth factor A): PMID 21689263, 22837286, 21785742, 24315392, 21952010, 24794865
